histone H4K12 acetyltransferase activity
Rattus norvegicus, Gene Ontology annotations

Catalysis of the reaction: acetyl-CoA + histone H4 L-lysine (position 12) = CoA + histone H4 N6-acetyl-L-lysine (position 12).

Identifier: GO:0043997
Synonyms: histone acetylase activity (H4-K12 specific); histone acetyltransferase activity (H4-K12 specific); histone H4-K12 acetyltransferase activity; histone lysine N-acetyltransferase activity (H4-K12 specific)
Parent terms: is a histone H4 acetyltransferase activity
Aspect: molecular function
Evidence codes: IEA electronic annotation; ISO sequence orthology; ISS sequence or structural similarity

Genes annotated directly (8):
- Hat1 (histone acetyltransferase 1): enables, ISS; ISO
- Meaf6 (MYST/Esa1-associated factor 6): contributes to, ISO
- Jade1 (jade family PHD finger 1): contributes to, ISO
- Jade2 (jade family PHD finger 2): enables, ISO
- Kat6a (lysine acetyltransferase 6A): enables, IEA; ISO
- Kat2a (lysine acetyltransferase 2A): enables, ISO
- Ing3 (inhibitor of growth family, member 3): enables, ISO
- Kat7 (lysine acetyltransferase 7): enables, ISS; ISO

Genes annotated directly: contributes to, IEA; ISO (4):
- Brd1 (bromodomain containing 1)
- Brpf1 (bromodomain and PHD finger containing, 1)
- Brpf3 (bromodomain and PHD finger containing, 3)
- Ing4 (inhibitor of growth family, member 4)
